# CD8 T cells, NA

Organism: Mus musculus
Source: singleCellBase
Tissue: NA

Markers, PMID 31398344 (3):
Cd38, Eomes, Pdcd1

Markers, PMID 32169218 (1):
Cd8a

Markers, PMID 32451497 (1):
Cd8a

Subtypes: Expanded CD8 T cells
Papers: Opposing Functions of Interferon Coordinate Adaptive and Innate Immune Responses to Cancer Immune Checkpoint Blockade | Tumor-Derived Retinoic Acid Regulates Intratumoral Monocyte Differentiation to Promote Immune Suppression | Common germline variants of the Human APOE gene modulate melanoma progression and survival
